Organism: Macaca mulatta
Source: Gene Ontology annotations
Aspect: molecular function
Evidence codes: IBA biological aspect of ancestor; IEA electronic annotation

Genes annotated directly (1):
- CAD: enables, IBA; IEA

GO term: aspartate carbamoyltransferase activity
Catalysis of the reaction: L-aspartate + carbamoyl phosphate = N-carbamoyl-L-aspartate + H+ + phosphate.
Identifier: GO:0004070
Parent terms: is a carboxyl- or carbamoyltransferase activity
